Organism: Mus musculus
Source: miEAA, miRWalk GO mature

microRNAs (17):
- mmu-miR-133a-3p
- mmu-miR-291a-3p
- mmu-miR-124-3p
- mmu-miR-1a-3p
- mmu-miR-295-3p
- mmu-miR-292a-3p
- mmu-miR-27b-3p
- mmu-miR-294-3p
- mmu-miR-149-5p
- mmu-miR-293-3p
- mmu-miR-24-3p
- mmu-miR-15a-5p
- mmu-miR-29b-3p
- mmu-miR-290a-3p
- mmu-miR-340-5p
- mmu-miR-301b-3p
- mmu-miR-7b-5p

microRNA set: GO0031333 negative regulation of protein complex assembly
